nuclear inclusion body
Sus scrofa, Gene Ontology annotations

An intranuclear focus at which aggregated proteins have been sequestered.

Identifier: GO:0042405
Parent terms: is a inclusion body; part of nucleus
Aspect: cellular component
Evidence codes: IEA electronic annotation

Genes annotated directly: located in, IEA (10):
- ATXN1 (ataxin 1)
- ATXN3 (ataxin 3)
- NUP153 (nucleoporin 153)
- NUP98 (nucleoporin 98 and 96 precursor)
- NXF1 (nuclear RNA export factor 1)
- PABPN1 (poly(A) binding protein nuclear 1)
- RGPD4 (RANBP2 like and GRIP domain containing 4)
- SLF1 (SMC5-SMC6 complex localization factor 1)
- STUB1 (STIP1 homology and U-box containing protein 1)
- TPR (translocated promoter region, nuclear basket protein)
